Organism: Macaca mulatta
Source: Gene Ontology annotations
Aspect: biological process
Evidence codes: IBA biological aspect of ancestor; IEA electronic annotation

Genes annotated directly (2):
- SPATA2 (spermatogenesis associated 2): involved in, IBA; IEA
- OTULIN (OTU deubiquitinase with linear linkage specificity): involved in, IBA; IEA

Genes annotated directly: involved in, IEA (9):
CYLD, HIPK1, PYCARD, SHARPIN, SPHK1, SYK, TMC8, TRIM27, USP7

Further genes annotated to more specific terms (29):
- NOL3 (nucleolar protein 3)
- PYDC2 (pyrin domain containing 2)
- LAPTM5 (lysosomal protein transmembrane 5)
- PRKN (parkin RBR E3 ubiquitin protein ligase)
- RIPK1 (receptor interacting serine/threonine kinase 1)
- APOA1 (apolipoprotein A1)
- NR1H4 (nuclear receptor subfamily 1 group H member 4)
- NAIP (NLR family apoptosis inhibitory protein)
- ADAM10 (ADAM metallopeptidase domain 10)
- RAD51D (RAD51 paralog D)
- MMP8 (matrix metallopeptidase 8)
- GPS2 (G protein pathway suppressor 2)
- XIAP (X-linked inhibitor of apoptosis)
- CCDC3 (coiled-coil domain containing 3)
- CASP4 (caspase 4)
- LOC720054 (heat shock 70 kDa protein 1A)
- F2RL1 (F2R like trypsin receptor 1)
- TRIM32 (tripartite motif containing 32)
- TAX1BP1 (Tax1 binding protein 1)
- BIRC7 (baculoviral IAP repeat containing 7)
- ADIPOQ (adiponectin, C1Q and collagen domain containing)
- H2BC11 (H2B clustered histone 11)
- TRAIP (TRAF interacting protein)
- ANXA4 (annexin A4)
- UBE2K (ubiquitin conjugating enzyme E2 K)
- F6Y253
- GAS6 (growth arrest specific 6)
- TRAF2 (TNF receptor associated factor 2)
- ADAM17 (ADAM metallopeptidase domain 17)

GO term: regulation of tumor necrosis factor-mediated signaling pathway
Any process that modulates the rate or extent of the tumor necrosis factor-mediated signaling pathway. The tumor necrosis factor-mediated signaling pathway is the series of molecular signals generated as a consequence of tumor necrosis factor binding to a cell surface receptor.
Identifier: GO:0010803
Synonyms: regulation of TNF signaling; regulation of TNF-mediated signaling pathway; regulation of tumor necrosis factor-mediated signalling pathway
Parent terms: is a regulation of cytokine-mediated signaling pathway
Regulates: regulates tumor necrosis factor-mediated signaling pathway
Child terms with annotated genes: negative regulation of tumor necrosis factor-mediated signaling pathway (17); positive regulation of tumor necrosis factor-mediated signaling pathway (12)
